Asenapine
Homo sapiens, Enrichr library MAGMA Drugs and Diseases

Set type: genes mapped to variants associated with a trait
Resource: https://github.com/nybell/drugsets/tree/main/DATA/GENESETS

Genes (20):
ADRA1A, ADRA2A, ADRA2B, ADRA2C, DRD1, DRD2, DRD3, DRD4, HRH1, HRH2, HTR1A, HTR1B, HTR1D, HTR1E, HTR2A, HTR2B, HTR2C, HTR5A, HTR6, HTR7
